# pyridoxal biosynthetic process

Organism: Arabidopsis thaliana
Source: Gene Ontology annotations
Aspect: biological process
Evidence codes: IDA direct assay

The chemical reactions and pathways resulting in the formation of 3-hydroxy-5-(hydroxymethyl)-2-methyl-4-pyridinecarboxaldehyde, one of the vitamin B6 compounds.

Genes annotated directly (1):
- PLR1 (NAD(P)-linked oxidoreductase superfamily protein): involved in, IDA PMID:21533842

Identifier: GO:0042821
Synonyms: pyridoxal anabolism; pyridoxal biosynthesis; pyridoxal formation; pyridoxal synthesis
Parent terms: is a pyridoxal metabolic process; is a vitamin B6 biosynthetic process; is a aldehyde biosynthetic process
